ZNF84 (zinc finger protein 84)
Homo sapiens, ChEA3 tissue library, brain

Content: genes co-expressed with the factor in samples of this tissue

Co-expressed genes (300):
PDPR, RP11-403D15.1, ZNF136, WASHC4, PRAMEF17, KRT18P41, RPS26P21, VN1R78P, GTF2IP9, RP11-627K11.3, ZC3H12C, SMAGP, RP13-395E19.4, CEP162, CAPN7, PTAR1, RP11-637O19.3, AP1AR, KRT18P31, L3HYPDH, RP11-579O24.1, ARL8B, RP11-261B23.2, RAB11FIP2, APC,
NFYA, ZNF30, PUM1, DHX29, DIRC3, HNRNPH1, TBC1D25, ACSM6, SEPTIN14P12, DNAJC27, MS4A5, EFCAB13, RAP2B, CYP20A1, ZFP69B, UBE2Q2P16, ZNF37A, TRIM21, RP11-462B18.1, SAXO6, OR51A4, GPR4, CEP97, C4orf17, AIRE,
GNS, UBQLN3, AC068831.17, MARCHF6, MCOLN1, BMS1P1, AP002962.1, CD55, ERVW-1, RP11-1134I14.4, BPI, CLRN1, PYROXD2, DET1, BICC1, CLK2, BCLAF3, MAPKAPK3, ELL2, RARS2, UBTFL1, RP11-749H20.3, AC079753.4, IREB2, ATP5MGP4,
HEY1, MCOLN3, ETNK1, TIA1, PTBP2, ABI2, IGFL2, CHP2, USP43, RP11-71C5.2, CRIPT, DBT, FSD1L, SLC22A25, AADACL3, PSIP1, EIF3FP3, ZNF410, CPN2, ADRB3, NEUROG2, AR, SYNE2, WDR97, AC073465.1,
RCL1, ILDR1, RP11-19G24.2, GVQW1, BEST2, RP11-490K7.4, LINC02898, HMGN1P8, FRMD5, SAR1AP3, CHD9, SNTN, GS1-124K5.2, VCAN, ZNF544, DMRTA2, RRAGD, RP11-12D5.5, GLYATL1B, PRR4, ADH4, SIGLEC11, TRPM7, MUC4, SLC17A4,
USP34, MRLN, PTPN7, RP11-728K20.1, ABCA17P, CTC-359D24.3, TRNAU1AP, EXOC3L4, ANTXR1, CMTR2, TRAPPC3L, HBS1L, RP3-393P12.1, VWA7, CARMIL1, MDH1B, RP11-476B13.2, UBE2V2, ABO, UBE2V2P3, GNG5B, ACSM2B, DACT1, STOX1, AL365181.1,
CA5B, SEL1L3, PDE6A, RP11-834C11.7, MREG, IGHVII-28-2, HFM1, TPTEP1, SMIM30, NARS1, KBTBD7, SRSF3, IMMP2L, TCF4, LETM2, C9orf72, RAP1GDS1, CASP14, LECT2, POGZ, RP11-452K12.6, TSPY17P, GCSAML, HDGFP1, ENPP7,
RSPH10B, PTPN12, ZNF211, PARP15, DYRK2, CTD-2311M21.2, TIGD1, HTN1, USP15, C10orf71, ADAMTS6, MTCO3P45, TIAL1, AASS, C4BPB, SLC35F1, RIMKLB, HTN3, SPPL3, AGO3, REST, PGBD2, ZNF501, TUBBP6, CCDC148,
BMPR1B, RP4-800G7.1, CAMK2D, OR5D17P, IL21R, CYSLTR2, RLIMP2, CTTNBP2NL, OLA1P3, RP11-420C9.1, KLF8, FBXO3, REXO1L1P, ACSM2A, ZNF780A, ADAMTS20, MOB1A, RSPH10B2, TEX35, AP5M1, CLK1, RASSF9, ABCC9, UGT1A1, CYSLTR1,
LGSN, UVSSA, INIP, CDC50B, CACHD1, LCA5, TBC1D32, LPAL2, STPG4, WHAMMP3, CCDC39, NEK1, TBC1D8, PPP6R3, THOC1, LYRM7, WDR19, SLC34A2, C1orf210, CCSER2, CBR4, TCF12, PTPN4, MIDEAS, SOX4,
RP11-872D17.8, ADAMTS9, KMT5B, PSMD10P2, BFAR, PHKB, TPTE2P2, TMEM89, ITGB3BP, CDIN1, MED23, FAM180B, RP5-1063M23.3, CEP295, SCAI, ETF1P2, C17orf58, ZC3H11D, KRT17P5, ZNF571, CLCN3P1, NXNL2, DDX47, ZNF8, GLYATL1P4,
RP11-75A9.1, DCLRE1C, RP4-641G12.3, RP11-612J15.3, SPATA6L, RHOJ, CATSPER2P1, HTR1D, TMPRSS4, NBEAP1, XAF1, KCNAB3, TMPRSS13, CABP4, KPNA4, SLC14A2, MLANA, MYLK3, CH17-184J24.1, FASTKD1, ZSWIM5P2, OPHN1, FOXG1, NBPF10, BPGM
